regulation of pH
Rattus norvegicus, Gene Ontology annotations

Any process involved in the maintenance of an internal equilibrium of hydrogen ions, thereby modulating the internal pH, within an organism or cell.

Identifier: GO:0006885
Synonyms: hydrogen ion homeostasis
Parent terms: is a monoatomic cation homeostasis; is a biological regulation
Child terms with annotated genes: pH reduction (7); pH elevation (1); regulation of intracellular pH (86)
Aspect: biological process
Evidence codes: IDA direct assay; IEA electronic annotation; IMP mutant phenotype; ISO sequence orthology; ISS sequence or structural similarity; TAS traceable author statement

Genes annotated directly (12):
- Agtr1a (angiotensin II receptor, type 1a): involved in, IDA PMID:11906170
- Slc4a4 (solute carrier family 4 member 4): involved in, TAS PMID:11788449
- Pdk4 (pyruvate dehydrogenase kinase 4): involved in, ISS; ISO
- Slc9a1 (solute carrier family 9 member A1): acts upstream of or within, ISO | involved in, IEA; ISS; ISO
- Slc4a5 (solute carrier family 4 member 5): involved in, TAS PMID:15151908
- Atp6v0a4 (ATPase H+ transporting V0 subunit a4): involved in, IEA; ISO
- Slc9a3 (solute carrier family 9 member A3): acts upstream of or within, ISO | involved in, IEA
- Pdk2 (pyruvate dehydrogenase kinase 2): involved in, ISS; ISO
- Kcnj16 (potassium inwardly-rectifying channel, subfamily J, member 16): involved in, IMP PMID:30605394
- Slc26a4 (solute carrier family 26 member 4): involved in, ISS; ISO
- Atp6v1b1 (ATPase H+ transporting V1 subunit B1): acts upstream of or within, ISO | involved in, ISS; ISO
- Slc9a2 (solute carrier family 9 member A2): acts upstream of or within, ISO | involved in, IEA

Genes annotated directly: involved in, IEA (6):
Slc9a4 Slc9a5 Slc9a6 Slc9a7 Slc9a8 Slc9a9

Genes annotated directly: acts upstream of or within, ISO (7):
- Atp12a (ATPase H+/K+ transporting non-gastric alpha2 subunit)
- Edn1 (endothelin 1)
- Ednrb (endothelin receptor type B)
- Rogdi (rogdi atypical leucine zipper)
- Slc26a9 (solute carrier family 26 member 9)
- Slc4a10 (solute carrier family 4 member 10)
- Wdr72 (WD repeat domain 72)

Further genes annotated to more specific terms (74):
Snapin, Slc4a9, Cln6, Slc4a1, Mapk3, Slc4a7, Ca7, Atp6v0a1, Slamf8, Ube3a, Avp, Cckbr, Tmem175, Atp6v0d2, Clic4, Chp1, Rab39a, Rab38, Rnasek, Atp4b, Vma21, Atp4a, Slc26a6, Atp6v1b2, Gphra,
Tm9sf4, Avpr1a, Slc4a8, Vma22, Tmem106b, Oca2, Lacc1, Slc26a3, Slc4a3, Grn, Mapk1, Ttpa, Cln3, Hvcn1, Clcnkb, Atp6ap1, Slc9c2, Slc9b1, Slc12a5, Slc4a2, Faslg, Tp53, Cln5, Avpr1b, Lamp1,
Tmem87a, Vma12, Creg1, Lamp2, Adcy10, Tmem9, Ppt1, Aqp11, Ca2, Slc9c1, Rab20, Slc7a11, Tcirg1, Gpr39, Slc45a2, Bacc1, Tpcn2, Rab7a, Atp6ap2, Atp6ap1l, Slc11a1, Atp5f1b, Cftr, Atp1a4
